Organism: Arabidopsis thaliana
Source: Gene Ontology annotations
Aspect: biological process
Evidence codes: IDA direct assay; IEA electronic annotation; IMP mutant phenotype

Genes annotated directly (5):
- PGR7 (proton gradient regulation 7): acts upstream of or within, IMP PMID:22180625
- FC1: acts upstream of or within, IMP PMID:17416636
- FC2: involved in, IMP PMID:24329537
- AT3G03890 (FMN binding protein): involved in, IDA PMID:33284325
- HEMA2 (Glutamyl-tRNA reductase family protein): acts upstream of or within, IMP PMID:17416636 | involved in, IEA

Genes annotated directly: involved in, IEA (9):
FLU GSA1 GSA2 HEMA1 HEMA3 HEMB1 hemb2 HEMC HEMD

Further genes annotated to more specific terms (41):
ACLA-1, ALB1, AT1G74470, AT2G40400, AT5G63290, CH1, CHLI1, CHLI2, CHLM, CIP7, CLA1, COX10, COX15, CRD1, DXPS1, EMB3143, FdC2, G4, GUN4, GUN5, HEME1, HEME2, hemf2, HEMG2, HO2,
HY2, IPP1, IPP2, ISPF, LIN2, LZF1, PCB2, PIL5, POR C, PORA, PORB, PPOX, RIF10, SIRB, TED4, UPM1

GO term: tetrapyrrole biosynthetic process
The chemical reactions and pathways leading to the formation of tetrapyrroles, natural pigments containing four pyrrole rings joined by one-carbon units linking position 2 of one pyrrole ring to position 5 of the next.
Identifier: GO:0033014
Synonyms: tetrapyrrole anabolism; tetrapyrrole biosynthesis; tetrapyrrole formation; tetrapyrrole synthesis
Parent terms: is a biosynthetic process; is a tetrapyrrole metabolic process
Child terms with annotated genes: porphyrin-containing compound biosynthetic process (50); phytochromobilin biosynthetic process (3)
